Disease: brain edema
Species: Mus musculus
Database: Alliance of Genome Resources disease annotations
Description: A brain disease that is characterized by excess accumulation of fluid in the intracellular and/or extracellular spaces of the brain, has symptom nausea, has symptom vomiting, has symptom blurred vision, has symptom seizure, has symptom coma.
Identifier: DOID:4724
Synonyms: Brain Swelling; brain swellings; Cerebral Edema; Cerebral Edemas, Vasogenic; Cytotoxic Brain Edema; Cytotoxic Cerebral Edema
Parent terms: is a Edema; is a brain disease
Child terms with annotated genes: PEHO syndrome (2)
Evidence codes: IEA electronic annotation

Associated genes (27):
- Il18 (interleukin 18): implicated via orthology, IEA based on Il18 (Rno)
- Dmd (dystrophin, muscular dystrophy): implicated via orthology, IEA based on Dmd (Rno)
- S100b (S100 protein, beta polypeptide, neural): marker via orthology, IEA based on S100b (Rno)
- F2r (coagulation factor II thrombin receptor): marker via orthology, IEA based on F2r (Rno)
- Serpinf1 (serine (or cysteine) peptidase inhibitor, clade F, member 1): implicated via orthology, IEA based on SERPINF1 (Hsa)
- Abcc8 (ATP-binding cassette, sub-family C member 8): implicated via orthology, IEA based on Abcc8 (Rno)
- Hc (hemolytic complement): marker via orthology, IEA based on C5 (Rno)
- Vegfa (vascular endothelial growth factor A): implicated via orthology, IEA based on Vegfa (Rno)
- Aqp3 (aquaporin 3): marker via orthology, IEA based on AQP3 (Hsa)
- F2 (coagulation factor II): marker via orthology, IEA based on F2 (Rno)
- Scn3b (sodium channel, voltage-gated, type III, beta): marker via orthology, IEA based on SCN3B (Hsa)
- Aqp1 (aquaporin 1): marker via orthology, IEA based on AQP1 (Hsa), Aqp1 (Rno)
- Sod2 (superoxide dismutase 2, mitochondrial): marker via orthology, IEA based on SOD2 (Hsa)
- Cxcl2 (C-X-C motif chemokine ligand 2): marker via orthology, IEA based on Cxcl2 (Rno)
- Serpine2 (serine (or cysteine) peptidase inhibitor, clade E, member 2): marker via orthology, IEA based on Serpine2 (Rno)
- Hmox1 (heme oxygenase 1): marker via orthology, IEA based on Hmox1 (Rno)
- Mmp9 (matrix metallopeptidase 9): marker via orthology, IEA based on Mmp9 (Rno)
- Plau (plasminogen activator, urokinase): marker via orthology, IEA based on Plau (Rno)
- Kcnn4 (potassium intermediate/small conductance calcium-activated channel, subfamily N, member 4): marker via orthology, IEA based on KCNN4 (Hsa)
- Icam1 (intercellular adhesion molecule 1): marker via orthology, IEA based on Icam1 (Rno)
- Gfap (glial fibrillary acidic protein): marker via orthology, IEA based on Gfap (Rno)
- Plat (plasminogen activator, tissue): marker via orthology, IEA based on Plat (Rno)
- Cp (ceruloplasmin): implicated via orthology, IEA based on Cp (Rno)
- Avpr1a (arginine vasopressin receptor 1A): implicated via orthology, IEA based on Avpr1a (Rno)
- Crh (corticotropin releasing hormone): marker via orthology, IEA based on CRH (Hsa)
- Cacna1b (calcium channel, voltage-dependent, N type, alpha 1B subunit): marker via orthology, IEA based on CACNA1B (Hsa)
- Aqp4 (aquaporin 4): marker via orthology, IEA based on Aqp4 (Rno)

Further genes annotated to more specific terms (2):
Igf1, Znhit3
